Set: PATU8902
Species: Homo sapiens
Database: Harmonizome dataset CCLE Cell Line Gene Expression Profiles
Set type: cell line
Association: gene-cell line associations by differential expression of gene across cell lines
Measurement: gene expression by microarray

High expression (304):
TSNARE1, FOXM1, RHNO1, SLCO1B3, ADIPOR2, C11orf68, TULP3, KNSTRN, CDCA3, FBXL14, NEK11, LOC100507424, CCDC77, CALB1, MMRN2, CFAP126, NDUFA9, TEAD4, RAD51AP1, DRC1, KDM5A, KIFBP, PLA2G5, RACGAP1, DCP1B,
M6PR, CAPN1, CALB2, FOXJ1, C6orf15, RAD52, CCRL2, FERRY3, NUDT6, ANAPC16, IL20RA, SNHG29, CEP83, FLJ37201, SPATA17, CFAP184, HOOK2, SUCLA2, MCMBP, ITFG2, POLM, ODAD1, RUFY2, TM4SF18, SNCG,
YARS2, CFAP45, ECD, EZR, BORA, STK3, ECT2, C12orf60, SPACA3, WDR38, DNM1L, LINC02901, EI24, PHF19, NUDCD2, DLG1, KIF20B, FOXL1, LY6G5C, ZBBX, CCNB1, KIF6, KIF18A, WNK1, CYSRT1,
CENPK, UCA1, DNAI4, CMTR2, RTEL1, PTTG2, TTI2, PIH1D2, DNAI7, SOX30, SLC2A6, ITPK1, RPGR, LOC283038, B4GALNT3, COPS5, NUDT15, CAVIN2, AFG2A, NT5DC4, FBXL2, RACGAP1P1, DISP2, UVRAG-DT, LOC100129361,
CLMB, IFT74, CDA, TOGARAM2, NCAPD2, PPA1, DNAJB12, CIMIP2C, TMEM231, STIP1, TMCC3, ZMIZ2, C10orf55, ATF7IP, CKAP2, ELF5, XRCC4, TH, RAD23A, DHX15, MRPS16, KIF20A, ALG10, ERGIC2, IPO8,
TMIE, SURF2, HOXB6, CASC2, PIGW, SS18, PTTG3P, ACAT2, EMG1, AQP5, S100A5, LRRC71, PATL1, RNF26, CATSPERZ, ETS1, STMN3, LIAT1, PIBF1, SFR1, CFAP43, S1PR4, KHDC1, FTCDNL1, CCDC85B,
FAM66C, UBAC2-AS1, KRTAP9-3, TOP1, PATE2, FGFR1OP2, SLC45A3, POGLUT3, DNAAF10, LOC100130219, MRE11, NALF2, LOC100506476, NUP37, TMEM223, MVD, EMP1, ORC3, HYLS1, FAM81B, GHRHR, CACNG6, HMBS, CDC25C, GNE,
NELFB, OIP5, TNNI2, DPH6, VSIG10, TRNT1, BATF2, TMUB2, CCNB2, MTAP, TMEM87B, IK, TIMCC, IFIT2, CRACR2A, CHEK1, CGAS, HINT2, STRAP, SH2D3A, DLG5, PTPMT1, GRPR, CCAR1, ZBTB2,
SLC35A1, TADA2A, TARS1, TIGAR, CCDC91, LOC100506713, CATSPER3, ENDOV, HIKESHI, LRRC61, ZSCAN12P1, MRPL42, LOC100127974, UPK3B, C6orf118, EEF1AKMT2, TGM2, TCP1, ANO1, PIGV, FLJ32255, LOC374443, STYK1, PLEKHG6, CLTA,
ANKRD22, PABPC3, FAM149B1, PM20D2, STN1, CFP, PLXNA1, VXN, HRCT1, SLC2A12, MCRS1, CIMIP6, NR1H3, MIR31HG, HMMR, ACD, LIPA, UNC93B1, GTF2F2, IGHV2-5, ANAPC4, SDHD, CMIP, UBE2E1, ATAD1,
KIAA1755, MRPS35, PTGR2, FDFT1, HSPA8, WIPF3, GPR20, HS3ST1, SYT8, AIF1L, ZCCHC4, LPCAT3, VPS26A, CEP55, SPAG1, MEIG1, NAA35, LRRN1, ANKRD11, LOC100049716, GPALPP1, VPS35, LRP11, ANXA7, SUSD2,
ARRDC1, SCEL, MTERF3, APEX2, ACTL6A, MAB21L4, PYDC1, MAK, MAIP1, DHRS7B, DLAT, CWC15, NDC80, TRAF2, NCAPD3, TK1, FAM201A, PDE6H, LINC01465, SPECC1, GHITM, FKBP4, HOXB2, CWF19L2, IL1A,
CDCA2, AEBP2, LY75, TTC16

Low expression (127):
- NONO (non-POU domain containing octamer binding)
- ZBED8L (ZBED8 like)
- SDHC (succinate dehydrogenase complex subunit C)
- NCKIPSD (NCK interacting protein with SH3 domain)
- MUM1
- GGH (gamma-glutamyl hydrolase)
- PIGM (phosphatidylinositol glycan anchor biosynthesis class M)
- TSPAN31 (tetraspanin 31)
- ZMAT3 (zinc finger matrin-type 3)
- RAB8B (RAB8B, member RAS oncogene family)
- TFF1 (trefoil factor 1)
- ARID1A (AT-rich interaction domain 1A)
- RNF187 (ring finger protein 187)
- SLC28A3 (solute carrier family 28 member 3)
- RAB42 (RAB42, member RAS oncogene family)
- MRPS21 (mitochondrial ribosomal protein S21)
- SCOC (short coiled-coil protein)
- PAH (phenylalanine hydroxylase)
- SPIC (Spi-C transcription factor)
- ZFYVE1 (zinc finger FYVE-type containing 1)
- MRI1 (methylthioribose-1-phosphate isomerase 1)
- ZSCAN21 (zinc finger and SCAN domain containing 21)
- AGK (acylglycerol kinase)
- ZNF615 (zinc finger protein 615)
- LOC100130700
- PCSK1 (proprotein convertase subtilisin/kexin type 1)
- LOC100505797
- TUT4 (terminal uridylyl transferase 4)
- IGSF8 (immunoglobulin superfamily member 8)
- PFKL (phosphofructokinase, liver type)
- NT5C3B (5'-nucleotidase, cytosolic IIIB)
- KDM4B (lysine demethylase 4B)
- CPLANE1 (ciliogenesis and planar polarity effector complex subunit 1)
- FOXN3 (forkhead box N3)
- KIFAP3 (kinesin associated protein 3)
- FADS1 (fatty acid desaturase 1)
- SLC9A1 (solute carrier family 9 member A1)
- ARL8A (ARF like GTPase 8A)
- MLEC (malectin)
- ZNF672 (zinc finger protein 672)
- LINC00294 (long independently transcribed non-coding RNA 294)
- CSMD3 (CUB and Sushi multiple domains 3)
- DBT (dihydrolipoamide branched chain transacylase E2)
- KDM7A (lysine demethylase 7A)
- CAMTA2 (calmodulin binding transcription activator 2)
- BCAT2 (branched chain amino acid transaminase 2)
- LOC283731
- ATP6V0B (ATPase H+ transporting V0 subunit b)
- TCEAL4 (transcription elongation factor A like 4)
- NAT14 (N-acetyltransferase 14 (putative))
- ANKRD17 (ankyrin repeat domain 17)
- YIPF1 (Yip1 domain family member 1)
- SELENOK (selenoprotein K)
- SPPL3 (signal peptide peptidase like 3)
- MAGED2 (MAGE family member D2)
- NISCH (nischarin)
- FNBP1 (formin binding protein 1)
- ULK1 (unc-51 like autophagy activating kinase 1)
- PRKD3 (protein kinase D3)
- SNX27 (sorting nexin 27)
- GDAP2 (ganglioside induced differentiation associated protein 2)
- PSAT1 (phosphoserine aminotransferase 1)
- PKIG (cAMP-dependent protein kinase inhibitor gamma)
- CSRNP2 (cysteine and serine rich nuclear protein 2)
- ZNF585A (zinc finger protein 585A)
- CLIC2 (CLIC family member 2)
- RYBP (RING1 and YY1 binding protein)
- LYSMD1 (LysM domain containing 1)
- PNPLA8 (patatin like domain 8, phospholipase A2)
- C19orf12 (chromosome 19 open reading frame 12)
- DSTYK (dual serine/threonine and tyrosine protein kinase)
- TRRAP (transformation/transcription domain associated protein)
- IMPDH1 (inosine monophosphate dehydrogenase 1)
- APLF (aprataxin and PNKP like factor)
- SETD4 (SET domain containing 4)
- TCP11L1 (t-complex 11 like 1)
- LOC100507516
- PSME4 (proteasome activator subunit 4)
- WDR25 (WD repeat domain 25)
- PRDM2 (PR/SET domain 2)
- COMMD1 (copper metabolism domain containing 1)
- SUSD6 (sushi domain containing 6)
- PBRM1 (polybromo 1)
- FBXO41 (F-box protein 41)
- CDKN1A (cyclin dependent kinase inhibitor 1A)
- APOOL (apolipoprotein O like)
- TYRP1 (tyrosinase related protein 1)
- DBH (dopamine beta-hydroxylase)
- INPPL1 (inositol polyphosphate phosphatase like 1)
- PELI1 (pellino E3 ubiquitin protein ligase 1)
- SPMIP4 (sperm microtubule inner protein 4)
- KIAA1586 (KIAA1586)
- CHIC2 (cysteine rich hydrophobic domain 2)
- RTL6 (retrotransposon Gag like 6)
- ADGRG7 (adhesion G protein-coupled receptor G7)
- ZBTB21 (zinc finger and BTB domain containing 21)
- DENND5A (DENN domain containing 5A)
- ATF6 (activating transcription factor 6)
- TMEM88 (transmembrane protein 88)
- MRTFA (myocardin related transcription factor A)
- ZNF655 (zinc finger protein 655)
- CHPF2 (chondroitin polymerizing factor 2)
- ATP1A1-AS1 (ATP1A1 antisense RNA 1)
- BLMH (bleomycin hydrolase)
- POGZ (pogo transposable element derived with ZNF domain)
- GLMP (glycosylated lysosomal membrane protein)
- ULBP1 (UL16 binding protein 1)
- UNC119B (unc-119 lipid binding chaperone B)
- ARRDC4 (arrestin domain containing 4)
- PBXIP1 (PBX homeobox interacting protein 1)
- DCAF5 (DDB1 and CUL4 associated factor 5)
- EWSAT1 (Ewing sarcoma associated transcript 1)
- SHQ1 (SHQ1, H/ACA ribonucleoprotein assembly factor)
- MRPL35 (mitochondrial ribosomal protein L35)
- PHF21A (PHD finger protein 21A)
- JAKMIP1 (janus kinase and microtubule interacting protein 1)
- TRAPPC14 (trafficking protein particle complex subunit 14)
- ADA (adenosine deaminase)
- BAG2 (BAG cochaperone 2)
- KDM2B (lysine demethylase 2B)
- RAD54L2 (RAD54 like 2)
- RBM20 (RNA binding motif protein 20)
- PIK3C3 (phosphatidylinositol 3-kinase catalytic subunit type 3)
- LOC150051
- INTS15 (integrator complex subunit 15)
- DGCR5 (DiGeorge syndrome critical region gene 5)
- ZNF329 (zinc finger protein 329)
